Organism: Homo sapiens
Source: GenCC gene-disease validity submissions

Genes (1):
- TAF1 (TATA-box binding protein associated factor 1): supportive (x-linked, Orphanet) PMID:26637982

Disease: X-linked intellectual disability-global development delay-facial dysmorphism-sacral caudal remnant syndrome
Identifier: MONDO:0018823
